# r2 part of trigeminal sensory column

Organism: Mus musculus (genes given as human orthologs)
Source: Harmonizome dataset Allen Brain Atlas Adult Mouse Brain Tissue Gene Expression Profiles
Set type: tissue
Association: gene-tissue associations by differential expression of gene across tissues
Measurement: gene expression by in situ hybridization

High expression (438):
FGD4, GDAP2, GDF2, ANXA9, IL12RB2, L3MBTL4, DOK3, FITM2, PRAP1, TESMIN, HPN, PTHLH, GMPPB, POLR2J, NCF1, LZTS2, ERICH1, IPO11, RHBDD3, ABHD16B, RASSF10, SPIRE2, COQ10A, DDX56, OR4K2,
LGMN, BPIFC, MTAP, ZNF605, OSTF1, SPARCL1, HIF1AN, HECTD1, SERPINA7, ZNF689, ZNF449, TSEN15, PTPMT1, HIBCH, CRYGN, MTO1, PKN3, PFDN4, POLR1E, POLG2, NR1D2, TOP1MT, DMP1, OTOP2, JAK1,
GHITM, MALSU1, MGAT3, HMGXB4, PRDM15, ARPC5L, MOB2, SEC14L3, RBAK, ABHD17A, GPR82, TIMM8A, FGF18, BRSK1, TMEM50B, RILP, THG1L, SMC1A, UBAP1, ZNF454, ASXL2, SAP30L, CCT6A, NOL9, ASB13,
ZSWIM1, TRMT10C, NECTIN4, ADAP2, UFM1, HAS3, RNF24, LYG2, TSPO2, AP5Z1, CPM, CCSER2, TRMT44, PCDHGB5, ZNF212, RUVBL1, GPR68, UPP2, COPS9, CHCHD7, ZDHHC3, WDR59, XAF1, LMBRD1, VPS33B,
MYO1G, KIF6, AP1M1, CEP295, SERF2, IL13RA2, PRMT9, SLMAP, SLCO1A2, IRAG2, ATP5MG, ITGB1BP2, COPS7B, C6orf120, GEMIN7, NOG, FHIP2A, DNAI1, GLRX, NOP10, QRSL1, MISP, XPNPEP2, PC, HGSNAT,
ANKRD9, KCNAB3, SUPT4H1, RAB10, NINJ1, RABGEF1, DLAT, CDK1, TAL2, SRPRA, ATXN2, ASPRV1, TUFT1, STAC2, PARD3B, MARK1, SCRT1, OSBPL6, PLCD4, MRPL16, HCCS, RRN3, MTA3, JMY, EIF3B,
EMID1, HAPLN4, PTBP1, INKA1, DPYSL3, NDUFB3, TSEN2, PKLR, HARS1, TXNRD1, GEMIN8, FDXACB1, GTPBP3, CST8, AKAP7, MYADML2, PHOSPHO1, RMP64, EIF1AX, SLC9A1, KCNRG, MAEA, HAUS3, MYOM2, TTC23,
TAF3, PTCD3, HAPLN1, CCR1, APEX1, RAD23A, REG1B, CLIC3, ESRP2, PPP3R2, UBR7, CGRRF1, COX15, NACC2, TNFSF13B, NDUFC2, RORC, HSPA9, ZDHHC1, CBLC, NAT9, PDCD6IP, CEP250, GSR, ZNF48,
CMC1, TTC21B, JMJD6, PI4K2A, RENBP, MARVELD3, CDHR3, HNRNPH2, PRMT7, CALR, ACSS2, TYW1, TRPM2, DIS3L, PSTK, DCAF5, GOLPH3, TGFBRAP1, MUC5B, SCAMP1, SSTR3, SFTPC, KCNJ14, ATP8A2, DNM2,
CAVIN3, SCN4B, RHOBTB1, TRMT10B, PFN3, MRM1, NDUFB6, SEC13, UQCRHL, SAT1, SEC11C, TRAPPC1, KIAA1614, ANO10, HDDC2, ITGA9, ZNF274, ANK1, POLH, SLC45A4, INHBB, SLC12A2, EML4, CCDC85B, CFL2,
ZMAT1, HAPSTR1, AIFM1, C1orf116, TUBA1B, VEGFA, LMAN2, MRPL47, LYPD5, ATP5MF, PRPF8, PALS1, SARM1, RCBTB1, USP36, RBM18, SAMD4A, CD55, FBXO40, HMOX2, PAPPA, SMIM8, TDP2, FRAT2, FKBP8,
NEK4, SPR, MSANTD1, COQ6, TPRA1, SLC7A2, MUM1, HSP90AB1, ARHGAP9, CD164L2, TNK2, TPD52L3, MPC2, DFFA, SLC37A4, ABCF2, ESYT1, CENATAC, KANK4, NEFH, WDR19, TRNP1, MYO6, PRRT3, IKBKG,
ZFYVE1, TIPARP, TTC36, DTNB, TNFRSF13B, LOC728637, EIF4G2, TRAF3IP3, ZFP62, S100A3, ORAI1, FAF1, FBXL15, PVALB, LPIN3, PPP1R3G, BATF3, TMEM143, ZNF146, CCDC191, MTRES1, TIMM10, UTP11, ZNF622, MAP7D2,
PRCP, TTLL1, ATP9A, SPDEF, NCBP3, IVD, TBC1D5, MRPS18A, SNRNP25, CISD3, KLHL6, FAM8A1, LTV1, TDRD9, SIM1, TCHP, NARS1, PACRG, MMS22L, GPR34, PPP1R27, DDX10, PMS2, DEF6, SAMM50,
COX6A1, ATP1A4, PRDX5, PKIB, PUS7L, TRIM37, APOBR, SYNCRIP, PHTF1, C2CD2, CXCR3, RSF1, RPGRIP1L, ITPR2, C6orf47, PMP22, SPACA4, DNAJC18, PRR5L, MUCL3, SLC45A3, ZNF398, PCDHB11, IQCF5, PRKAA1,
PLAU, ATP8B1, P2RX6, CAPN2, GRIN2D, PROX2, S1PR2, TOGARAM1, ACMSD, BAZ2A, PYGO1, AZIN2, TK1, UFD1, RND3, RHOQ, PKHD1, CAST, IRAK3, BET1L, LSS, KLK14, LBH, COLEC10, NFASC,
TCF15, CAD, TFPI2, CIDEC, KIF1C, DNAJC8, TRIAP1, MMGT1, LYSMD2, MECR, CKAP4, MAFB, TBC1D10B, DHX38, CLEC5A, SOCS4, PACSIN2, NCAPH2, ZNF646, GLP2R, ZC3HC1, CHD9, FBLN7, LGALS1, KCTD8,
MSTN, TLCD3B, PDRG1, KHK, CPEB3, PSMD14, TMEM126B, GTF2B, HSPB1, MVB12A, SURF2, ATG2A, NIF3L1

Low expression (373):
PNRC2, DPPA2, DOCK7, SLC22A15, HEMGN, DAPK2, STON1, PSAPL1, OMP, PCSK4, TNFSF18, MYL12B, ACVR2B, HNF4G, GATA3, DNAH2, CEBPE, GLRX2, VWDE, OR4K1, CEP112, PPEF2, PCCA, DYRK2, NFKBIL1,
OR4C45, CXCR4, FAM181B, PBK, CYP17A1, POU5F1, GP6, CXADR, FANCB, LINGO2, GRAMD2A, PCDHGA11, TBC1D32, POF1B, SYNPO, TNFSF15, INAVA, CDC42EP4, EXOC6, ZW10, C16orf78, PLCB3, ADAM10, PCDHGA10, CNTLN,
TPM3, TLR9, PAXX, P2RX2, VAMP2, TMEM176B, RFX3, OR51D1, SFRP4, SLC1A3, HSPA12B, XBP1, TXNIP, POU2F3, DAPP1, KCNH6, OR56A3, LHFPL1, ZNF667, NT5DC3, TP53RK, TCP11L2, BPIFB4, MPZL3, SLC14A2,
PKHD1L1, CSF3R, TXN2, UPK3B, TRPC4, GPA33, SACK1E, CDH11, PRPH2, RBM4B, OTX1, OR1S1, RAMP2, CCND1, SLC10A1, THAP2, LDHA, C1QTNF2, NEURL4, LGSN, SYT10, AMER3, GRIK5, TBC1D21, PDCD1,
C11orf91, MORN1, HSPA2, MEIOC, NTRK2, HOOK1, MMP16, STAG3, BLOC1S4, ATAD2, FOXL1, PPEF1, CAMKK2, TMEM64, CELF4, AKNA, FJX1, EPHX3, CNKSR2, UGT3A1, DUSP2, C8orf74, SCN2B, NUPR1, GPR19,
SLC25A44, TWIST2, DMRTA1, TMEM236, GLCE, TNFSF13, OR10Q1, IGFBP3, PHETA2, BCL11A, PRPS1L1, CD300C, GNAT2, ING5, GPR179, EFCC1, CNDP1, USP12, CDCA4, AASS, TTLL10, IL7R, DNAI3, SPTSSA, GTF2I,
ZDHHC11, DPY19L2, PCDHB5, CCDC15, TDRD5, C1S, BTG3, FEZF1, FOSB, MMP21, DCX, CBLL1, MICU2, ADAM17, UBTD2, PCDHGA3, KRT6B, RCN1, RHBDF1, SP4, TFAP2D, GPR176, RPL30, MMS19, AGAP2,
CAPSL, IGSF8, COP1, TMEM95, KAT8, TAS2R10, ZNF608, POLQ, JAM2, MIXL1, LRRC30, UCP1, COL9A3, RPS10, CERS5, SUSD5, FBXL19, MPZL1, OR6B1, MSR1, CYS1, PDYN, CLEC4G, USP46, PTS,
RRAS2, IGSF1, TMED1, RNF186, ARSJ, OR2V2, SGSM2, PLEKHG2, DRC1, STARD8, SNCA, MC3R, TOE1, NOS3, TNFRSF8, USP43, SLC39A6, FZD4, RSPH3, PKD1L1, CHRNE, SRSF11, SPIN4, ARHGAP31, FLRT1,
GNB4, ASXL3, WDR72, SH3TC1, SESTD1, ULBP1, SLC6A7, KANK1, FAM217B, CCL5, ID3, TUBE1, DUSP13B, GUCY1B1, ANKRD1, KCTD12, GABPB2, MCM2, FADS1, MAP3K19, GARIN1B, LIMD1, DNAAF6, FAM76A, ATG9B,
IFRD2, UNC5D, SMAD2, PRSS45P, OTULINL, NFKB2, FADS2, AHR, KIF15, GAP43, PAMR1, RIMKLB, TPH2, EPS8L1, ABL2, ATOH8, SRD5A2, CST7, ASNSD1, OR5I1, TLCD2, AMZ1, DPT, PIK3C2G, PLEKHM1,
CD46, CHRNA1, TMA7, ACTL7B, C1QB, GPR62, ARL15, LRRC8D, CACNA1D, IL21R, MYO1A, RNF151, TRMT1, DCAF7, P2RX1, RFC1, FZD7, MEF2C, TRUB1, KRT15, KCNA5, UBE2K, CACNA1E, PTPN1, UNC93A,
AKT2, PCDHGB2, KRT81, IFI16, PRRC2B, GSTM1, PRKG2, VSTM4, GHRHR, LRTM1, BCL3, KCP, EGR3, GABRA4, PROK2, NADK, LYPD6, NLRC5, CADM2, GAPT, GPR153, PLXNC1, OR56A4, GP1BB, RNF114,
HPCAL4, AUTS2, RAPGEFL1, ARL11, CNTN3, B3GNT2, BRIP1, KHSRP, FBXO17, TET2, TPO, COL25A1, FGD5, FAM117B, ADGRB3, CFAP299, CDK5R1, CYSLTR2, ERCC8, LTBR, ALKBH8, PTX4, SOCS3, WNT9A, TGFB1I1,
TLR1, KCNH3, MED1, UNK, GOT1L1, KCNG3, LIN9, NFYA, TMEM204, SH3KBP1, UTP15, ALG10, DRAM1, MEIG1, PHYH, ACTN1, KRT28, GALR2, CACNB3, HTATIP2, ADAMTS13, SPATA24, TRIM21
